Organism: Homo sapiens
Source: Enrichr library HuBMAP ASCT plus B augmented w RNAseq Coexpression
Set type: marker genes of a cell type
Resource: https://hubmapconsortium.github.io/ccf-asct-reporter/

Genes (103):
CD68 CD244 CD300LB ITGAX S100A12 CSF2RB RNASE6 C3AR1 LY86 CST7 CD14 CASP1 CX3CR1 CARD16 SIGLEC9 RIPK3 GBP2 SIGLEC7 TLR2 SPI1 FCER1A HLA-C AIF1 LYZ FCGR3B
TBXAS1 MPEG1 GIMAP4 NCF2 CASP4 NFAM1 FGR NCF1C JAML MS4A6A FPR1 LGALS9 FCGR3A CSF3R ITGAM APOBR CLEC10A FCRL6 SIRPB2 CST3 DOK2 CXCR1 BIN2 C1orf162 HK3
CLEC12A CYBB SIGLEC5 HLA-E FPR2 RNASE2 ITGB2 S100A9 CD300A CSF1R TNFRSF1B HCK MYO1F TLR8 P2RY13 FGL2 LSP1 CCR1 TREM1 CD300C TMEM71 FCER1G ABTB1 AOAH CCR5
CTSS LRRC25 ALOX5AP S100A8 MNDA ADGRE3 SELPLG S100A4 CD300LF TYROBP CYTH4 TIPE2 C11orf21 NCF4 NCF1B MS4A14 CEACAM3 LILRA1 LILRB2 S100A6 TYMP CEACAM4 RGS18 TLR1 B2M
CCR2 AQP9 HCST

Set: Promonocyte (id:520)
